positive regulation of Rho protein signal transduction
Xenopus laevis, Gene Ontology annotations

Any process that activates or increases the frequency, rate or extent of Rho protein signal transduction.

Identifier: GO:0035025
Synonyms: up regulation of Rho protein signal transduction; up-regulation of Rho protein signal transduction; upregulation of Rho protein signal transduction
Parent terms: is a regulation of Rho protein signal transduction; is a positive regulation of small GTPase mediated signal transduction
Regulates: positively regulates Rho protein signal transduction
Aspect: biological process
Evidence codes: IEA electronic annotation; ISS sequence or structural similarity

Genes annotated directly (5):
- abra.L (actin binding Rho activating protein L homeolog): acts upstream of or within, IEA
- abra.S (actin binding Rho activating protein S homeolog): acts upstream of or within, IEA
- lpar1.L (lysophosphatidic acid receptor 1 L homeolog): acts upstream of or within, ISS
- lpar1.S (lysophosphatidic acid receptor 1 S homeolog): acts upstream of or within, ISS
- tmem74b.S (transmembrane protein 74B S homeolog): acts upstream of or within, IEA
